Breast_Hendricks04_71genes_BRG1_up
Homo sapiens, GeneSigDB

Up-regulated at 18 and 24 hours following adenovirus-mediated expression of BRG1 in ALAB breast cancer cells with mutant  inactive BRG1

Tissue: Breast
Study organism: Human
Platform: Incyte Genomics
Source paper: PMID 14673169, TableA1-11

Genes (52):
SMARCA2, ITGA3, THY1, GADD45A, PERP, PSG9, CCL2, CRYBG1, HKDC1, CDKN1A, ATP2B4, TEC, LMNA, DCBLD2, PSG5, S100A2, PDP1, MAP1B, SERPINE2, IGFBP4, AGT, AHNAK, FOSL2, MFGE8, PLXNB2,
IFI30, CTSB, FHL2, MMP1, ADGRG1, KRT15, ABHD2, EPHB2, PTPN7, COTL1, TPM1, ARL4C, MT1H, EMP3, LGALS1, ITGA5, FBLIM1, PHLDB1, KRT18, JUN, SMARCA4, SPOCD1, FADS3, LOXL2, FLNB,
ACTN4, CTSH
